# transcription cis-regulatory region binding

Organism: Caenorhabditis elegans
Source: Gene Ontology annotations
Aspect: molecular function
Further genes annotated only to more specific terms: 520
Evidence codes: IBA biological aspect of ancestor; IDA direct assay; IEA electronic annotation; ISS sequence or structural similarity

Binding to a specific sequence of DNA that is part of a regulatory region that controls transcription of that section of the DNA. The transcribed region might be described as a gene, cistron, or operon.

Genes annotated directly (8):
- C34H4.5 (C2H2-type domain-containing protein): enables, IEA; IBA
- lin-14 (Protein lin-14): enables, IDA (has input nlp-45) PMID:36977380
- taf-1 (Bromo domain-containing protein;Transcription initiation factor TFIID subunit 1): contributes to, ISS PMID:14726532
- blmp-1 (B lymphocyte-induced maturation protein 1 homolog): enables, IEA
- elt-1 (GATA-type domain-containing protein;Transcription factor elt-1): enables, IEA
- elt-2 (Transcription factor elt-2): enables, IEA
- clk-1 (NADPH-dependent 3-demethoxyubiquinone 3-hydroxylase, mitochondrial): enables, IDA PMID:11959146
- hmg-1.2 (High mobility group protein 1.2): enables, IDA (has input hsp-16.1; part of response to hypoxia) PMID:23229554

Genes annotated directly: enables, IBA (12):
row-1, taf-2, F57G12.2, lin-13, Y75B7B.2, sup-37, spr-3, arid-1, ash-2, znf-236, ahr-1, mep-1

Complexes and other annotated entities (1):
- E2F1-DP1 transcription factor complex: enables, IDA PMID:23347407

Identifier: GO:0000976
Synonyms: transcription regulatory region sequence-specific DNA binding
Parent terms: is a transcription regulatory region nucleic acid binding; is a sequence-specific double-stranded DNA binding
Child terms with annotated genes: RNA polymerase II transcription regulatory region sequence-specific DNA binding (510); cis-regulatory region sequence-specific DNA binding (445); RNA polymerase III transcription regulatory region sequence-specific DNA binding (6); mitochondrial promoter sequence-specific DNA binding (1); core promoter sequence-specific DNA binding (11); transcription termination site sequence-specific DNA binding (4); intronic transcription regulatory region sequence-specific DNA binding (2); RNA polymerase I transcription regulatory region sequence-specific DNA binding (2); purine-rich negative regulatory element binding (2)
